PMC7471622-mmc5.xlsx-down With Age Adolescent adult-Unnamed 1
Homo sapiens, Enrichr library Rummagene signatures

Study: PMC7471622
Set type: gene sets mined from supplementary tables of open-access papers
Resource: https://rummagene.com/

Labelled down (24):
- A2M (alpha-2-macroglobulin)
- BBLN (bublin coiled coil protein)
- CCNJ (cyclin J)
- COX15 (cytochrome c oxidase assembly factor COX15)
- DNPH1 (2'-deoxynucleoside 5'-phosphate N-hydrolase 1)
- ECSIT (ECSIT signaling integrator)
- EFCAB5 (EF-hand calcium binding domain 5)
- EIF5A (eukaryotic translation initiation factor 5A)
- EIF5AL1 (eukaryotic translation initiation factor 5A like 1)
- EXT1 (exostosin glycosyltransferase 1)
- FFAR1 (free fatty acid receptor 1)
- FTH1 (ferritin heavy chain 1)
- GFOD2 (Gfo/Idh/MocA-like oxidoreductase domain containing 2)
- HEBP1 (heme binding protein 1)
- IL17RA (interleukin 17 receptor A)
- ITGA2 (integrin subunit alpha 2)
- PLOD1 (procollagen-lysine,2-oxoglutarate 5-dioxygenase 1)
- RAB5C (RAB5C, member RAS oncogene family)
- SLC35B4 (solute carrier family 35 member B4)
- SLC5A6 (solute carrier family 5 member 6)
- ST6GAL1 (ST6 beta-galactoside alpha-2,6-sialyltransferase 1)
- TAF5 (TATA-box binding protein associated factor 5)
- TIAL1 (TIA1 cytotoxic granule associated RNA binding protein like 1)
- YWHAE (tyrosine 3-monooxygenase/tryptophan 5-monooxygenase activation protein epsilon)
